Organism: Rattus norvegicus
Source: TISSUES (Jensen lab), knowledge channel; confidence from 1 to 5
Aspect: BrendaTissueOBO

Genes annotated directly: confidence 4, UniProtKB-RC (16):
Abcg4, Acsl6, Asic1, Asic4, Eif3a, Fgf13, Gpsm1, Gtf3a, Mapt, P2rx3, Pou2f1, Scn10a, Scn8a, Scn9a, Tac1, Trpv1

Term: spinal ganglion
A ganglion on the dorsal root of each spinal nerve that is one of a series of ganglia lodging cell bodies of sensory neurons.
Identifier: BTO:0001264
Parent terms: is a ganglion; is a peripheral ganglion; part of spinal cord
